voltage-gated ion channel activity
Mus musculus, miEAA, miRPathDB GO Molecular function mature

microRNAs (5):
- mmu-miR-1954
- mmu-miR-323-3p
- mmu-miR-33-5p
- mmu-miR-488-3p
- mmu-miR-669g
